mmu-miR-376b-5p
Mus musculus, DIANA-TarBase v9

Targets supported by HITS-CLIP (3):
Met Ralb Lars2
